# SREBF1 (sterol regulatory element binding transcription factor 1)

Organism: Homo sapiens
Source: ChEA3 tissue library, all tissues
Content: genes co-expressed with the factor in samples of this tissue

Co-expressed genes (300):
FASN AGRN SACK1H INTS1 SLC4A2 LRP5 SCAF1 SCRIB SLC2A4RG LAMA5 MROH6 NHSL3 CEP170B TNRC18 PCNX3 CNOT12 ARHGAP23 NCOR2 JUP PIEZO1 SSH3 CLUH PKP3 EPS8L2 ZNF865
RHBDF1 VWA1 PLXNB2 ERF ARHGEF16 MYH14 CIC REPIN1 INF2 IRAK1 ELMO3 SH3GLB2 LSR MGAT4B ACTN4 ADAM15 BCL9L GNB2 AKT1S1 FOXP4 ANAPC2 BCAR1 CAPN15 AKT1 PRR12
EPN1 TAOK2 SLC52A2 FBRSL1 TMEM259 TRIM28 SCD CAPN1 FGFRL1 ARFGAP1 SYMPK CENPB PTPRF RAI1 TRAF7 LRFN4 INPPL1 SLC1A5 ZDHHC8 BAG6 ATN1 EPHB4 DVL1 PPP1R16A MYO1C
PRRC2A U2AF2 PNPLA2 DNM2 TOR4A ATXN2L PTPN23 ABCD1 GANAB SLC25A10 NIBAN2 SAPCD2 PTPA ST14 UPF1 RHPN1 EPS8L1 RUSF1 RPS6KA4 CAPNS1 BCAM CPSF1 NUMA1 TNK2 MAFK
EIF4G1 TBC1D9B MINK1 PGAP6 CAMSAP3 VARS1 SPINT1 NECTIN2 SMG5 CORO1B NELFB SBF1 EPN3 SLC12A7 RXRA GIPC1 TAF1C PHRF1 CLPTM1 PKD1P1 LZTS2 ITPR3 CDC42BPG MOGS SLC26A1
STRN4 GCN1 SEC16A FBXL19 GRINA LSS ESRP2 PRKCSH CASKIN2 NACC1 ZNF598 HCFC1 AP3D1 LGALS3BP ESRRA RP11-958N24.1 RAB1B PPP6R1 MICALL2 FBXL6 PC G6PD PCYT2 SLC7A1 GPAA1
CHPF POLRMT HSF1 PTBP1 HID1 ACAP3 LTBP3 CLCN7 BLTP2 SLC38A10 DHCR7 KMT2B SREBF2 EVPL DGKQ LLGL2 KDM5C ERGIC1 MAZ MROH1 PYGB SDF4 TMEM94 PIK3R2 SMARCD2
GAA LONP1 TSC2 BTBD2 TNS2 PLXNB3 ACACA MLLT6 PPP1R12C GAS2L1 TMEM132A PWWP2B SEPTIN9 SBNO2 CDC42EP1 GAK IRF2BP1 CD151 MED25 ZMIZ2 TRAF4 MST1R EME2 BOK ZNF316
CANT1 MLLT1 MXD4 TMEM250 CNOT3 PLCB3 TMEM63B SLC25A1 PAK4 HNRNPUL1 OGFR RHOT2 PROM2 DDR1 PRPF19 MTA1 ATP13A1 MAP3K6 SUPT6H TMEM129 NHERF2 RBBP8NL AP1B1 REXO1 CUEDC1
HDGF PSMD3 ZNF768 WDR90 SIX5 EIF3B KIAA2013 STARD10 PIGQ CDC42BPB NPDC1 DUS1L ZNF787 MARK2 DVL3 RASSF7 ZSWIM8 HNRNPL EEF2 PTGES2 NR2F6 ZDHHC5 AMDHD2 SLC7A5 FBRS
PLCD3 NFE2L1 NUCB1 ZC3H7B LASP1 CLDN4 SEMA4B PRSS22 MAN1B1 DAG1 CHTF18 TKT PLXNA1 APH1A SERINC2 SLC39A7 ULK1 ENTPD2 FAAP100 FASTK NDOR1 MAP3K11 SNRNP70 SPATA20 JAG2
THEM6 HDAC10 EML3 GJC2 ITGB4 SEC61A1 MAN2C1 ACSS2 RAVER1 PPDPF CERS2 PLEC P4HB KLF16 SUPT5H KHSRP ABCC3 CHERP PLXNB1 FLII CRACR2B HIRA LENG8 ARHGAP35 PLXNA3
